# PRR12 (proline rich 12)

Organism: Homo sapiens
Source: ChEA3 tissue library, heart
Content: genes co-expressed with the factor in samples of this tissue

Co-expressed genes (300):
PRRC2A, SCAF1, KMT2B, MGRN1, CHERP, PCBP1, CPSF1, CIC, CCDC97, CRTC1, ERF, INTS1, RAI1, DLG4, ATXN7L3, BICRA, RABL6, POLDIP3, MORC2, NUP62, CCAR2, LDB1, RNF44, PTPN23, TMEM94,
PAK4, PATZ1, PLCG1, FOXP4, CNOT3, MTA1, MLLT1, ZNF444, SETD1A, TAB1, STRN4, NELFA, PCGF2, XAB2, BAG6, SCRIB, CCDC85C, REXO1, UBTF, PBX2, ACIN1, FBXL19, ZNF512B, SMO, SF3A2,
SEMA4C, EVL, ANO8, ZC3H3, CPSF7, RAB11FIP3, PHRF1, MED24, RTKN, SMPD4, CRAMP1, EHMT2, FOXRED2, CACNA1H, GIGYF1, AHDC1, DCAF15, MOV10, ZNF777, HNRNPUL1, CNPY3, SYNGAP1, PRKD2, UBE2O, BAHCC1,
DNM1, SMARCB1, SSRP1, E4F1, ZNF496, CTDSP2, SIX5, LRCH4, MARK4, PACS2, CROCC, RUSF1, PLXNB1, RAVER1, ZBTB12, VAC14, TAF6, RUSC1, AGPAT1, WDR5, FGD1, UBA1, CEP131, RPS15, DOT1L,
ARHGAP39, MAP2K7, SOX12, ATN1, RNF31, RFX1, BAP1, NISCH, AP2A2, ZNF598, SIN3B, RNPS1, LZTS2, MLST8, LLGL1, NUP210, UNK, SLC25A6, TBC1D13, MED15, NUMA1, MCM3AP, QARS, GRAMD1A, INPPL1,
GAK, TCF3, POLL, BACC1, RAB40C, TNPO2, RPL29, PIAS4, NECTIN2, EDC3, MAZ, PRPF19, SEPTIN9, DHX34, MBD6, PRPF6, CABIN1, PPP2R5D, FOXK2, AGAP3, TRIM28, GTF3C2, ZNF362, MVB12B, MDC1,
SGSM2, PAGR1, SARS2, PPP1R26, CTDNEP1, SLC25A39, CTBP1, TELO2, SLC25A29, DAB2IP, OTUB1, REPIN1, PCNX3, TOP3B, PTOV1, NLGN2, MAP1S, TBC1D10B, FN3KRP, ZNF574, RPTOR, ZNF517, INPP5E, TEAD3, SUPT5H,
LRRC61, MED25, NDOR1, NUBP2, SH2B1, SORBS3, ZNF467, AGRN, HDGF, RTL5, DHX30, SZRD1, LSM14B, RPL18, GUSB, NACC1, H1-10, SART1, CCDC120, TRMT1, CSNK1D, RANBP10, FBXO46, ESS2, TRAF7,
PYGO2, KHDRBS1, HGS, INTS11, KCTD15, PALM, TMEM141, CLASRP, ATG2A, STARD3, CLSTN3, MBD1, FUS, GPS1, EXOC3, LRP5, KDM6B, PIK3R2, PCIF1, HDAC3, RECQL4, ANKRD11, KLHDC4, VARS2, PTPRU,
SAPCD2, PITPNA, LRWD1, DLGAP4, TTYH3, SLC35E2B, PTMS, GTF2H4, GLIS2, WDR6, ARHGEF17, MEGF8, ABCD4, PNKP, SMARCA4, HAND2, AMBRA1, SF3B2, GIT1, MARK2, PIP4K2B, GRIPAP1, XKR8, ADAMTS13, PRKAR1B,
PGAP6, CXXC1, SLC4A2, CACNA2D2, ANAPC2, ZNF592, PABPC4, NELFB, LLGL2, KATNB1, EFS, PHF12, ZNF219, VPS37B, DDX51, TEAD2, JUP, MATCAP1, SF1, ZFPM1, MAP2K2, TNK2, MED22, FBXL12, TAF15,
BCAR1, LMNB2, IRF2BPL, SLC25A5, BRF1, SNAPC4, NOP53, TJAP1, CXXC5, SEPTIN8, PRMT5, RANBP3, GNB2, AKT1, MSL1, CLCN7, RNF126, ABCF1, RNF26, CALM3, NYNRIN, GET4, COASY, AUTS2, SMG6
